Metabolic Acidosis
Homo sapiens, Harmonizome dataset DisGeNET Gene-Phenotype Associations

A lactic acidosis that has_material_basis_in high levels of acid. (Human Disease Ontology, DOID_0050758)

Link: https://www.disgenet.org/browser/0/1/0/C0220981
Set type: phenotype
Association: gene-phenotype associations curated from genetic association studies
Measurement: genetic association by data aggregation from genome-wide association and other genetic association studies

Genes (85):
SLC25A3 SLC9A4 HLCS STX3 ACAT1 PRDX1 C1QBP SLC37A4 NR3C2 DLD GCDH HMGCL RHCG IBA57 DAB2 NDUFA2 MMAB FBP1 TANGO2 EHHADH GLYCTK SCNN1G GFM1 CUL3 MTO1
ALDOB SCNN1A NDUFV1 MRPS22 IVD MCCC2 PCCA CYP11B2 EDN1 DPYS NDUFA9 PDHX NDUFB11 NDUFS7 VIPAS39 SLC38A3 MYH9 MMACHC MCEE UQCRB BCS1L SCNN1B UQCRC2 CACNA1S LCT
MLYCD ACADVL RYR1 OGDH AGXT SLC25A19 NDUFAF1 VPS33B ACADM GK HSD17B10 POLG2 CA5A TUFM AUH PNPO NFE2L2 MMAA KYNU PCCB HPD GALT NDUFB8 WNK1 SLC5A1
UQCC2 ALDH6A1 MYO5B SLC52A1 PLVAP HIBCH SLC4A1 FH NDUFA6 NDUFAF4
